# dATP catabolic process

Organism: Danio rerio
Source: Gene Ontology annotations
Aspect: biological process
Evidence codes: ISS sequence or structural similarity

The chemical reactions and pathways resulting in the breakdown of dATP, deoxyadenosine triphosphate (2'-deoxyadenosine 5'-triphosphate).

Genes annotated directly (1):
- samhd1a (SAM domain and HD domain 1a): involved in, ISS

Identifier: GO:0046061
Synonyms: dATP breakdown; dATP catabolism; dATP degradation
Parent terms: is a purine deoxyribonucleotide catabolic process; is a deoxyribonucleoside triphosphate catabolic process; is a purine deoxyribonucleoside triphosphate catabolic process; is a dATP metabolic process
